GO term: positive regulation of cell activation
Species: Bos taurus
Database: Gene Ontology annotations
Description: Any process that activates or increases the frequency, rate or extent of activation.
Identifier: GO:0050867
Synonyms: up regulation of cell activation; up-regulation of cell activation; upregulation of cell activation
Parent terms: is a positive regulation of cellular process; is a regulation of cell activation; is a positive regulation of multicellular organismal process
Regulates: positively regulates cell activation
Child terms with annotated genes: positive regulation of leukocyte activation (161); positive regulation of platelet activation (7); positive regulation of satellite cell activation involved in skeletal muscle regeneration (1); positive regulation of hepatic stellate cell activation (1)
Aspect: biological process
Evidence codes: IEA electronic annotation

Genes annotated directly (1):
- JAK2 (Janus kinase 2): involved in, IEA

Further genes annotated to more specific terms (169):
A0A3Q1LT19 ABL1 AGER AIF1 AMBRA1 ANXA1 B2M BCL6 BMI1 BOLA-DMB BOLA-DOA BOLA-DQA2 BOLA-DQB1 BOLA-DRA BOLA-DRB2 BOLA-DRB3 BRD2 CAPN3 CARD11 CAV1 CCDC88B CCL5 CD200 CD226 CD27
CD274 CD276 CD28 CD320 CD3E CD40LG CD47 CD5 CD6 CD74 CD80 CD81 CEBPA CLEC4D CLEC7A CYRIB DDRGK1 DOCK8 DPP4 DUSP10 E1B863 EP300 EPHB2 F1MUR8 FADD
FBXO38 FCHO1 FCRL3 FGF10 FOXO3 FOXP3 G5E5T5 GATA3 GLI3 GP1BA GP5 GP9 GPR183 HHLA2 HMCES HSPD1 HSPH1 ICOS ICOSLG IFNG IGF1 IGF2 IGFBP2 IHH IL12A
IL12B IL12RB1 IL13 IL15 IL1A IL1B IL21 IL23A IL2RA IL33R IL4 IL4I1 IL6 IL6ST IL7 IRS2 KAT5 KMT5B KMT5C LBP LCK LEP LOC514978 MAD2L2 MEF2C
MMP14 MSH2 NCKAP1L NECTIN2 NFKBIZ NKAP NLRP3 NOD2 NR4A3 PCID2 PCK1 PIK3R6 PLEK PLPP6 PMS2 PPP3CA PTPN22 PTPRC PYCARD RAG1 RASAL3 RASGRP1 RHOA RHOH RIF1
RPS6KA1 SART1 SASH3 SELP SH3KBP1 SHH SHLD1 SIRPA SOCS1 SOCS5 SOX12 SPHK2 STAT5A STAT5B SVEP1 SYK TFRC TGFB1 THBS1 TLR6 TLR9 TMIGD2 TNFRSF13C TNFSF11 TNFSF13
TNFSF14 TNFSF4 TNFSF9 TNIP2 TP53BP1 TRAF6 TREM2 TYK2 TYROBP VAV1 VAV3 VNN1 VSIR WNT5A XBP1 ZAP70 ZBTB1 ZNF335 ZP3
